# PMC9538974-JCB 202111137 TableS3.xlsx-AD16 EX527 Up Genes GO BP-Unnamed 37

Organism: Homo sapiens
Source: Enrichr library Rummagene signatures
Set type: gene sets mined from supplementary tables of open-access papers
Resource: https://rummagene.com/

Labelled up (15):
BMP6, TGFBR1, TMEM38B, NR2F2, TCIRG1, PAM, PTPRU, ATP6V0A1, GSK3B, NEFL, HMGB2, SETX, INSR, ABCA2, IRS1

Study: PMC9538974
